# glycolipid translocation

Organism: Candida dubliniensis CD36
Source: Gene Ontology annotations
Aspect: biological process
Evidence codes: IEA electronic annotation

The translocation, or flipping, of glycolipid molecules from one monolayer of a membrane bilayer to the opposite monolayer.

Genes annotated directly (1):
- CD36_50570 (aminophospholipid-translocating P4-type ATPase): acts upstream of or within, IEA

Identifier: GO:0034203
Parent terms: is a lipid translocation; is a glycolipid transport
